# endocytic vesicle lumen

Organism: Homo sapiens
Source: Harmonizome dataset GO Cellular Component Annotations 2023
Set type: cellular component
Association: gene-cellular component associations from curated gene annotations
Measurement: association by literature curation

The volume enclosed by the membrane of an endocytic vesicle. (Gene Ontology, GO_0071682)

Genes (22):
- APOA1 (apolipoprotein A1)
- APOB (apolipoprotein B)
- APOE (apolipoprotein E)
- CALR (calreticulin)
- CSF3 (colony stimulating factor 3)
- CTSL (cathepsin L)
- GNLY (granulysin)
- HBA1 (hemoglobin subunit alpha 1)
- HBB (hemoglobin subunit beta)
- HGS (hepatocyte growth factor-regulated tyrosine kinase substrate)
- HP (haptoglobin)
- HPX (hemopexin)
- HSP90AA1 (heat shock protein 90 alpha family class A member 1)
- HSP90B1 (heat shock protein 90 beta family member 1)
- HSPH1 (heat shock protein family H (Hsp110) member 1)
- HYOU1 (hypoxia up-regulated 1)
- LTF (lactotransferrin)
- MPO (myeloperoxidase)
- PGLYRP1 (peptidoglycan recognition protein 1)
- SAA1 (serum amyloid A1)
- SCGB3A2 (secretoglobin family 3A member 2)
- SPARC (secreted protein acidic and cysteine rich)

Link: http://amigo.geneontology.org/amigo/term/GO:0071682
